# french type sialuria pathway

Organism: Rattus norvegicus
Source: Rat Genome Database Pathway Ontology annotations
Evidence codes: ISO sequence orthology

Alterations in the biosynthetic pathway of sialic acid (N-acetylneuraminic acid) lead to its excessive accumulation in the urine, resulting in several phenotypes.

Genes annotated directly: ISO from SMPDB (17):
- Renbp (renin binding protein)
- Pgm3 (phosphoglucomutase 3)
- Npl (N-acetylneuraminate pyruvate lyase)
- Gnpnat1 (glucosamine-phosphate N-acetyltransferase 1)
- Nanp (N-acetylneuraminic acid phosphatase)
- Slc17a5 (solute carrier family 17 member 5)
- Nans (N-acetylneuraminate synthase)
- Uap1 (UDP-N-acetylglucosamine pyrophosphorylase 1)
- Nagk (N-acetylglucosamine kinase)
- Chit1 (chitinase 1)
- Gnpda1 (glucosamine-6-phosphate deaminase 1)
- Cmas (cytidine monophosphate N-acetylneuraminic acid synthetase)
- Hk1 (hexokinase 1)
- Amdhd2 (amidohydrolase domain containing 2)
- Hexa (hexosaminidase subunit alpha)
- Gne (glucosamine (UDP-N-acetyl)-2-epimerase/N-acetylmannosamine kinase)
- Gfpt1 (glutamine fructose-6-phosphate transaminase 1)

Identifier: PW:0001702
Synonyms: french type sialuria disease pathway
Parent terms: is a sialic acid storage disease pathway
